# Abnormal flash visual evoked potentials

Organism: Homo sapiens
Source: Human Phenotype Ontology gene annotations

Anomaly of the visual evoked potentials elicited by a flash stimulus, generally a flash of light subtending an angle of at least 20 degrees of the visual field and presented in a dimly lit room.

Genes with this phenotype in their diseases (5):
- GALC (galactosylceramidase): Krabbe disease (OMIM:245200)
- SCAPER (S-phase cyclin A associated protein in the ER): intellectual developmental disorder and retinitis pigmentosa; IDDRP (OMIM:618195, 1/2)
- ITPR1 (inositol 1,4,5-trisphosphate receptor type 1): aniridia-cerebellar ataxia-intellectual disability syndrome (OMIM:206700, 1/2)
- UBAP1L (ubiquitin associated protein 1 like): Zeitz-Han retinal dystrophy (OMIM:621558, 1/1)
- ATXN1 (ataxin 1): Spinocerebellar ataxia type 1 (ORPHA:98755, frequent)

Further genes annotated to more specific terms (1):
- POMGNT1 (protein O-linked mannose N-acetylglucosaminyltransferase 1 (beta 1,2-))

Identifier: HP:0007928
Parent terms: is a Abnormality of visual evoked potentials
Child terms with annotated genes: Abnormal amplitude of flash visual evoked potentials (1)
